CSRNP3 (cysteine and serine rich nuclear protein 3)
Homo sapiens, ChEA3 tissue library, endocrine glands

Content: genes co-expressed with the factor in samples of this tissue

Co-expressed genes (300):
PPP1R9A, LPGAT1, NCOA2, TRIM2, DICER1, WDR5B, SHPRH, DZIP3, HACD3, FAM169A, RUFY3, ADGRL2, TNIK, FARP1, MCFD2, RPL17P3, ZC3HAV1L, LGR4, REV1, FARS2, PHKB, CPN2, CACNA2D1, MRTFB, RP11-749H20.3,
ARHGAP28, FREM2, BAZ2B, SLC35D1, GOLGB1, MASP1, NFIA, RGSL1, FBXO21, WWC3, TTC3, TBCK, ST3GAL6, ZNF521, CCDC8, PPP1R8P1, BIRC6, CD83, TOGARAM1, UBR3, LIG3, CEP295, MICU3, RP11-255H23.2, NBAS,
ZYG11B, MPPED2, RPRD1A, AVL9, ACBD5, RP11-289A15.1, ACACA, CFAP69, EVI5, GRIA1, NAA35, AC008072.1, CLASP1, UNC5C, COX15, USP22, ZNF536, N4BP2, RANBP17, SHLD2P2, DPP10, AP002962.1, FOXO1, WASF3, CPLANE1,
SAR1B, TUBE1, DDHD1, OFD1P17, LINC02898, NBEAL1, IGF1R, ZNF189, RP11-54I5.1, TMEM245, MTMR4, LCLAT1, ZNF772, MAPK10, ASB4, FBXO15, PRDM5, ETV1, AC003989.4, VNN3P, PBX1, TMEM64, FAM185A, SESN3, TCAF1,
PTPN20, TMED8, EPS15, GLIPR1L1, GAPDHP42, KIAA0825, FBN2, SLC2A10, BLTP1, RP4-718P11.1, RWDD4, MAT1A, FBXL7, RPL12P20, UBN2, SPTLC3, ADGRL3, ALDH3A2, FAM185BP, TGFBR3, SYAP1, TEK, ATF2, CCND2, CEP290,
CHD6, MON2, ZBTB20, FNDC3A, BBX, PIBF1, TMEM229B, RP11-647O20.1, WDR7, YBX1P3, TMSB4Y, NPR3, SETD5, RP11-329J18.4, CLDN20, ELF2, COL4A5, DTNA, BTBD3, RBM47, RP11-629O1.3, UGGT2, HECTD1, ABCA5, VPS13D,
KDR, ZNF678, RPL21P23, N4BP2L2, PPM1E, AHCYL2, TIGD1, SNX13, MTR, ZDBF2, NRK, DDX10P1, NFIB, PIEZO2, MIA2, FAM204CP, KMT2C, ZNF518B, NKTR, DOCK5, USP34, RALGAPA1, SMARCAD1, PEG3, PEX1,
PRSS48, TFCP2L1, RP1-76C18.1, PTPRG, VPS13C, SPATA7, TMPRSS11CP, MSH3, AP000857.2, HMGCR, RPS26P21, MTCL2, RP11-712B9.6, ZSCAN30, FBXO10, TRAPPC11, BBS9, TSC22D3, CIMIP2B, AC006994.1, NSD1, HIPK1, CYB5B, GNRHR, PCDHGB9P,
MAB21L2, ZZZ3, METTL25, STAM2, UTY, NOPCHAP1, CIDEB, RP11-114N19.5, AASDH, FOCAD, SACK1B, BACE1, CCDC7, FER, TASOR, ZNF148, HADHAP1, IDI1, KLHL9, CLN5, ZNF471, PCM1, DMXL1, TIMP3, AKAP11,
CPB2, KAT6B, HERC2, ITPR1, IDH1, SLC39A10, ANKRD26, LSAMP, TRUB1, SUCLG2P4, IVD, ABAT, RALGAPA2, ADAM32, PPP6R3, PCDH18, SETX, ATP1B1P1, FDFT1, ACSS1, LRRN3, ACAT1, AC019070.1, RNF128, PHB1P6,
RP11-767L7.2, UBE2CP1, ACTG1P18, ZDHHC21, CLRN1, CHSY1, CTD-2339M3.1, NPNT, ERVW-1, AMER1, MAGED1, RP11-795J1.2, VCAM1, RMDN2, B4GALNT2, RANBP2, CAPN7, SPATA6L, ALMS1, CTPS2, AC124312.1, ATRN, FBXO38, ALPK1, ANKAR,
ENOSF1, IGF2, AL596220.1, LMBRD2, PARM1, RELCH, SECISBP2, SULT2A1, ARID1B, TRIP11, PIK3C3, RP11-231N9.1, DUSP9, PTGFRN, SQLE, HDAC1P2, ERG28, CILK1, VEZT, RP11-677M14.6, DAAM2, TSGA10, TMEM26, KRT19P2, CCT4P2
